Organism: Caenorhabditis elegans
Source: WormEnrichr library Coexpression Predicted GO Biological Process 2018
Set type: genes predicted for the term from their co-expression with genes already linked to it

Genes (200):
aap-1, acl-11, acl-3, adm-4, age-1, air-1, aka-1, aos-1, apc-10, app-1, ari-1.4, ari-2, atx-3, B0041.5, B0336.13, bath-41, bath-42, C04B4.2, C17G10.1, C23G10.7, C36A4.4, C47E12.2, C55B6.1, cas-2, catp-6,
ccnk-1, cdc-25.1, cdc-7, cec-10, cfap-20, cgt-3, chl-1, chn-1, cit-1.1, cogc-5, com-1, cpb-3, cpna-3, crml-1, cup-15, cyb-2.1, cyb-2.2, cyn-9, czw-1, daf-18, dhfr-1, dhhc-3, drp-1, dsbn-1, dvc-1,
edc-3, ego-1, ehbp-1, eif-2A, eri-1, erl-1, exo-1, F13H10.3, F25B4.7, F44B9.8, F52B5.2, F52C12.2, F52C6.3, fath-1, fbf-1, fem-2, fem-3, fzo-1, gen-1, gld-3, glp-1, gly-20, gmps-1, gna-2, gon-14,
gpd-1, gtf-2H3, gtf-2H4, him-3, hop-1, hpr-17, hrdl-1, hxk-1, idi-1, ikke-1, ima-1, ima-2, imp-3, ints-2, inx-14, inx-22, kin-18, lag-1, mans-4, meg-1, meg-2, meg-4, mei-2, mek-1, mel-26,
mex-5, mex-6, mig-32, mig-5, mogs-1, mre-11, msh-2, mtg-1, mttu-1, mut-14, mut-7, mutd-1, nfyc-1, nish-1, nos-1, npp-22, nse-1, oma-1, oma-2, ooc-3, pak-2, pas-2, pas-6, pbs-2, pbs-4,
pbs-7, pgap-1, pgm-3, pgs-1, pie-1, pigv-1, pos-1, prp-18, psr-1, ptp-2, puf-5, puf-6, puf-8, pyk-1, pzf-1, R02D3.8, R05D3.12, rad-51, ran-3, rars-2, rbg-3, rde-3, ric-7, rilp-1, rpn-5,
rpn-7, rpt-1, rpt-2, rpt-5, rtel-1, samp-1, seld-1, snpc-1.2, spd-3, spn-4, spr-2, sqv-5, sqv-7, srdf-3, such-1, sun-1, swah-1, szy-4, T05H10.1, T09F3.2, T12C9.7, T13F2.2, taf-11.3, tbc-2, tbg-1,
tbp-1, tdc-1, tdpt-1, top-3A, tpk-1, uba-1, ufd-1, ufd-3, ulp-1, usip-1, usp-46, usp28, vacl-14, vha-7, vps-26, vps-39, Y57G11C.33, zif-1, zipt-11, zipt-7.1, ZK524.4, ZK632.12, ZK973.1, ztf-8, zyg-11

Gene list: regulation of TOR signaling (GO:0032006)
